cpsf1
Homo sapiens, Harmonizome dataset GeneRIF Biological Term Annotations

cleavage and polyadenylation specific factor 1, 160kDa. Cleavage and polyadenylation specificity factor (CPSF) is a multisubunit complex that plays a central role in 3-prime processing of pre-mRNAs. CPSF recognizes the AAUAAA signal in the pre-mRNA and interacts with other proteins to facilitate both RNA cleavage and poly(A) synthesis. CPSF1 is the largest subunit of the CPSF complex (Murthy and Manley, 1995 [PubMed 7590244]).[supplied by OMIM, Mar 2008] (NCBI Entrez Gene Database, 29894)

Set type: biological term
Association: gene-biological term associations from literature-supported statements describing functions of genes
Measurement: association by literature curation

Genes (2):
IL7R, CPSF1
